# L-arginine biosynthetic process

Organism: Schizosaccharomyces pombe
Source: Gene Ontology annotations
Aspect: biological process
Evidence codes: EXP inferred from experiment; IBA biological aspect of ancestor; IEA electronic annotation; IMP mutant phenotype

The chemical reactions and pathways resulting in the formation of arginine, 2-amino-5-(carbamimidamido)pentanoic acid.

Genes annotated directly (10):
- arg11 (N-acetyl-gamma-glutamyl-phosphate reductase/acetylglutamate kinase): involved in, IMP PMID:1313366; EXP PMID:32896087; IEA; IBA
- aga1 (glutamate N-acetyltransferase): involved in, EXP PMID:32896087; IEA
- arg1 (acetylornithine aminotransferase): involved in, IMP PMID:17622533; EXP PMID:32896087; IBA; IEA
- arg3 (ornithine carbamoyltransferase Arg3): involved in, IMP PMID:1313366; IMP PMID:18849471; EXP PMID:32896087; IBA; 1 more
- arg41 (argininosuccinate lyase): involved in, EXP PMID:32896087; IEA; IBA
- arg12 (argininosuccinate synthase): involved in, IMP PMID:15704224; EXP PMID:32896087; IEA; IBA
- arg4 (arginine specific carbamoyl-phosphate synthase Arg4): involved in, EXP PMID:17248775; EXP PMID:32896087; IBA; IEA
- arg5 (arginine specific carbamoyl-phosphate synthase subunit Arg5): involved in, EXP PMID:17248775; EXP PMID:32896087; IBA; IEA
- arg6 (acetylglutamate synthase Arg6): involved in, EXP PMID:17248775; EXP PMID:32896087; IBA; IEA
- arg7 (argininosuccinate lyase): involved in, IMP PMID:1868575; IEA; IBA

Identifier: GO:0006526
Synonyms: arginine anabolism; arginine biosynthesis; arginine formation; arginine synthesis
Parent terms: is a arginine metabolic process; is a glutamate family amino acid biosynthetic process
